Disease: glucose transporter type 1 deficiency syndrome 1
Species: Mus musculus
Database: Alliance of Genome Resources disease annotations
Description: A glucose transporter type 1 deficiency syndrome characterized by infantile-onset epileptic encephalopathy associated with delayed development, acquired microcephaly, and complex movement disorders.
Identifier: DOID:0070561
Synonyms: classic glucose transporter type 1 deficiency syndrome; classic GLUT1 deficiency syndrome; classic GLUT1-DS; De Vivo disease; Encephalopathy Due To Glut1 Deficiency; GLUT1 deficiency syndrome 1
Parent terms: is a glucose transporter type 1 deficiency syndrome
Evidence codes: IEA electronic annotation; TAS traceable author statement

Associated genes (1):
- Slc2a1 (solute carrier family 2 (facilitated glucose transporter), member 1): implicated, TAS (Slc2a1<Rgsc200>) PMID:31399478 | implicated via orthology, IEA based on SLC2A1 (Hsa)
